Organism: Homo sapiens
Source: Harmonizome

SLC35A1, SLC35A2, SLC35A3, SLC35B1, SLC35B4, SLC35D1 (pyrimidine nucleotide-sugar transport; The directed movement of pyrimidine nucleotide-sugars into, out of or within a cell, or between cells, by means of some agent such as a transporter or pore. Pyrimidine nucleotide-sugars are pyrimidine nucleotides in glycosidic linkage with a monosaccharide or monosaccharide derivative. (Gene Ontology, GO_0015781))
FGFR3, GH1 (bone maturation; A developmental process, independent of morphogenetic (shape) change, that is required for bone to attain its fully functional state. (Gene Ontology, GO_0070977))
BIN3, CADM1, EPB41L5 (unidimensional cell growth; The process in which a cell irreversibly increases in size in one [spatial] dimension or along one axis, resulting in the morphogenesis of the cell. (Gene Ontology, GO_0009826))
HIF1AN (peptidyl-asparagine hydroxylation; The hydroxylation of peptidyl-asparagine to form peptidyl-hydroxyasparagine. (Gene Ontology, GO_0042265))
TFAP2B (creatinine homeostasis; Any biological process involved in the maintenance of an internal steady state of creatinine. (Gene Ontology, GO_0097273))
RAD21L1 (chromosome attachment to the nuclear envelope)
LEP, RPS6KA1 (regulation of hepatic stellate cell activation; Any process that modulates the frequency, rate or extent of hepatic stellate cell activation. (Gene Ontology, GO_2000489))
KLK14 (seminal clot liquefaction; The reproductive process in which coagulated semen becomes liquid following ejaculation, allowing the progressive release of motile spermatozoa. (Gene Ontology, GO_0070684))
ZNF91, ZNF93 (regulation of transposon integration; Any process that modulates the frequency, rate or extent of regulation of transposon integration, a process in which a transposable element is incorporated into another DNA molecule. (Gene Ontology, GO_0070894))
AXIN2, COL1A1, CTSK, FGF18, MMP2, MN1 (direct ossification; The formation of bone or of a bony substance, or the conversion of fibrous tissue or of cartilage into bone or a bony substance, that does not require the replacement of preexisting tissues. (Gene Ontology, GO_0036072))
EPHA3, EPHA4, MEGF8 (fasciculation of sensory neuron axon; The collection of sensory neuron axons into a bundle of rods, known as a fascicle. (Gene Ontology, GO_0097155))
CAV3, NEDD4L (positive regulation of caveolin-mediated endocytosis; Any process that activates or increases the frequency, rate or extent of caveolin-mediated endocytosis. (Gene Ontology, GO_2001288))
ADSL, ADSS2, ADSS1 ('de novo' amp biosynthetic process; The chemical reactions and pathways resulting in the formation of adenosine monophosphate (AMP) from inosine 5'-monophosphate (IMP). (Gene Ontology, GO_0044208))
TAPBP (peptide stabilization; Any process involved in maintaining the structure and integrity of a peptide and preventing it from being degraded. (Gene Ontology, GO_0050822))
CHAMP1, RB1 (sister chromatid biorientation; The cell cycle process in which sister chromatids establish stable attachments to microtubules emanating from opposite spindle poles. (Gene Ontology, GO_0031134))
ACOD1, NOD2, PPP2R3C (regulation of antimicrobial humoral response; Any process that modulates the frequency, rate, or extent of an antimicrobial humoral response. (Gene Ontology, GO_0002759))
STC1 (growth plate cartilage axis specification; The establishment, maintenance and elaboration of the columnar cartilage along the axis of a long bone that contributes to bone growth. (Gene Ontology, GO_0003421))
PSEN1, SLC22A2, SLC44A1, SLC44A2, SLC5A7 (choline transport; The directed movement of choline into, out of or within a cell, or between cells, by means of some agent such as a transporter or pore. Choline (2-hydroxyethyltrimethylammonium) is an amino alcohol that occurs widely in living organisms as a constituent of certain types of phospholipids and in the neurotransmitter acetylcholine. (Gene Ontology, GO_0015871))
BMP4, ERBB2, FOXP3, IHH, SHH (regulation of thymocyte aggregation; Any process that modulates the frequency, rate or extent of thymocyte aggregation. (Gene Ontology, GO_2000398))
PCYOX1, PCYOX1L, ZMPSTE24 (prenylated protein catabolic process; The chemical reactions and pathways resulting in the breakdown of prenylated proteins. (Gene Ontology, GO_0030327))
RNF207, TBX2 (regulation of heart looping; Any process that modulates the frequency, rate or extent of heart looping. (Gene Ontology, GO_1901207))
CTNNB1, HDAC1, HDAC2 (fungiform papilla formation; The developmental process pertaining to the initial formation of a spongiform papilla from unspecified parts. The fungiform papilla is a mushroom-shaped papilla of the tongue. (Gene Ontology, GO_0061198))
CAMK4, CHGA, GAS6, KIT (myeloid leukocyte cytokine production; Any process that contributes to cytokine production by a myeloid cell. (Gene Ontology, GO_0061082))
DHDH, NUDT5, RBKS, RPE, XYLB (pentose catabolic process; The chemical reactions and pathways resulting in the breakdown of a pentose, any monosaccharide with a chain of five carbon atoms in the molecule. (Gene Ontology, GO_0019323))
SPEM1 (cellularization; The separation of a multi-nucleate cell or syncytium into individual cells. An example of this is found in Drosophila melanogaster embryo development. (Gene Ontology, GO_0007349))
HRH3, HTR1B, LILRB1, MAOB (negative regulation of serotonin secretion; Any process that stops, prevents, or reduces the frequency, rate or extent of the regulated release of serotonin. (Gene Ontology, GO_0014063))
ADA, ADORA1 (negative regulation of mucus secretion; Any process that stops, prevents, or reduces the frequency, rate or extent of the regulated release of mucus from a cell or a tissue. (Gene Ontology, GO_0070256))
AANAT, ASMT, DDC, TPH1, TPH2 (indolalkylamine biosynthetic process; The chemical reactions and pathways resulting in the formation of indolalkylamines, indole or indole derivatives containing a primary, secondary, or tertiary amine group. (Gene Ontology, GO_0046219))
BMPR2, GCH1 (regulation of lung blood pressure; The process that modulates the force with which blood travels through the lungs. The process is controlled by a balance of processes that increase pressure and decrease pressure. (Gene Ontology, GO_0014916))
ANK1, CRB2, LIN7A, LIN7B, LIN7C, PDZD11 (maintenance of epithelial cell apical/basal polarity; The maintenance of the apicobasal polarity of an epithelial cell. (Gene Ontology, GO_0045199))

Collection: GO Biological Process Annotations 2015
